Organism: Homo sapiens
Source: Alliance of Genome Resources disease annotations
Evidence codes: IAGP association of genotype and phenotype; IEA electronic annotation

Associated genes (1):
- EGR2 (early growth response 2): implicated via orthology, IEA based on Egr2 (Mmu) | implicated, IAGP

Disease: congenital hypomyelinating neuropathy 1
A congenital hypomyelinating neuropathy that has material basis in homozygous or heterozygous mutation in the EGR2 gene on chromosome 10q21.
Identifier: DOID:0110195
Synonyms: Charcot-Marie-Tooth disease, demyelinating, type 4E; Charcot-Marie-Tooth disease type 4E; Charcot-Marie-Tooth Neuropathy, Type 4e; CHN1; CMT4E; Hypomyelination, severe congenital
Parent terms: is a Charcot-Marie-Tooth disease type 4; is a autosomal dominant disease; is a autosomal recessive disease; is a congenital hypomyelinating neuropathy
